Organism: Mus musculus
Source: miEAA, miRTarBase mature

microRNAs (2):
mmu-miR-1192, mmu-miR-495-3p

microRNA set: Calml3
